Organism: Mus musculus (genes given as human orthologs)
Source: Harmonizome dataset MPO Gene-Phenotype Associations
Set type: phenotype
Association: gene-phenotype associations from phenotyping studies of knockout mice
Measurement: association by various assays depending on phenotype

Genes (7):
- DKK1 (dickkopf Wnt signaling pathway inhibitor 1)
- ELP1 (elongator acetyltransferase complex subunit 1)
- FOLR1 (folate receptor alpha)
- OTX2 (orthodenticle homeobox 2)
- RAX (retina and anterior neural fold homeobox)
- SIX3 (SIX homeobox 3)
- TCOF1 (treacle ribosome biogenesis factor 1)

Gene list: absent optic vesicle
absence of the hollow outgrowth from the lateral aspects of the embryonic forebrain from which the retina and optic nerve develop (Mammalian Phenotype Ontology, MP_0006294)
Link: http://www.informatics.jax.org/searches/Phat.cgi?id=MP:0006294
